# Vesicular Stomatitis

Organism: Homo sapiens
Source: Harmonizome dataset DisGeNET Gene-Disease Associations
Set type: disease
Association: gene-disease associations curated from genetic association studies
Measurement: genetic association by data aggregation from genome-wide association and other genetic association studies

Genes (104):
- UNG (uracil DNA glycosylase)
- DPT (dermatopontin)
- MX1 (MX dynamin like GTPase 1)
- ATG5 (autophagy related 5)
- CSF3 (colony stimulating factor 3)
- VPS4A (vacuolar protein sorting 4 homolog A)
- ROBO3 (roundabout guidance receptor 3)
- TLR3 (toll like receptor 3)
- PROM1 (prominin 1)
- CENPW (centromere protein W)
- CXCR4 (C-X-C motif chemokine receptor 4)
- FCGR3B (Fc gamma receptor IIIb)
- BCL2L1 (BCL2 like 1)
- EIF4G1 (eukaryotic translation initiation factor 4 gamma 1)
- ZBED1 (zinc finger BED-type containing 1)
- SARS2 (seryl-tRNA synthetase 2, mitochondrial)
- PLAAT4 (phospholipase A and acyltransferase 4)
- VEGFD (vascular endothelial growth factor D)
- TMEM132D (transmembrane protein 132D)
- BUD13 (BUD13 spliceosome associated protein)
- IFNA2 (interferon alpha 2)
- TNFRSF8 (TNF receptor superfamily member 8)
- TNFRSF25 (TNF receptor superfamily member 25)
- DOT1L (DOT1 like histone lysine methyltransferase)
- ISG15 (ISG15 ubiquitin like modifier)
- BCL2 (BCL2 apoptosis regulator)
- EIF2AK2 (eukaryotic translation initiation factor 2 alpha kinase 2)
- GEMIN4 (gem nuclear organelle associated protein 4)
- CSH2 (chorionic somatomammotropin hormone 2)
- IFNB1 (interferon beta 1)
- THBS1 (thrombospondin 1)
- IL6 (interleukin 6)
- MYDGF (myeloid derived growth factor)
- ASF1A (anti-silencing function 1A histone chaperone)
- OCA2 (OCA2 melanosomal transmembrane protein)
- CTAG1B (cancer/testis antigen 1B)
- PSMD2 (proteasome 26S subunit ubiquitin receptor, non-ATPase 2)
- PTPN22 (protein tyrosine phosphatase non-receptor type 22)
- EIF3I (eukaryotic translation initiation factor 3 subunit I)
- TRAF3 (TNF receptor associated factor 3)
- PARP1 (poly(ADP-ribose) polymerase 1)
- FCGR3A (Fc gamma receptor IIIa)
- ERVW-1 (endogenous retrovirus group W member 1, envelope)
- IL17D (interleukin 17D)
- CD19 (CD19 molecule)
- SERINC3 (serine incorporator 3)
- TNFRSF1A (TNF receptor superfamily member 1A)
- IRF7 (interferon regulatory factor 7)
- CRIP2 (cysteine rich protein 2)
- IFNG (interferon gamma)
- CTAG1A (cancer/testis antigen 1A)
- MICA (MHC class I polypeptide-related sequence A)
- ADA (adenosine deaminase)
- IFNA1 (interferon alpha 1)
- VCP (valosin containing protein)
- IRF3 (interferon regulatory factor 3)
- P2RY6 (pyrimidinergic receptor P2Y6)
- IKBKE (inhibitor of nuclear factor kappa B kinase subunit epsilon)
- TNF (tumor necrosis factor)
- SARS1 (seryl-tRNA synthetase 1)
- ATP1A1 (ATPase Na+/K+ transporting subunit alpha 1)
- IFNK (interferon kappa)
- TRAM1 (translocation associated membrane protein 1)
- PPT1 (palmitoyl-protein thioesterase 1)
- BAX (BCL2 associated X, apoptosis regulator)
- RAF1 (Raf-1 proto-oncogene, serine/threonine kinase)
- EHMT2 (euchromatic histone lysine methyltransferase 2)
- PSAP (prosaposin)
- IFI35 (interferon induced protein 35)
- CFDP1 (chromatin remodeling protein CFDP1)
- BECN1 (beclin 1)
- TRIM69 (tripartite motif containing 69)
- CDC25A (cell division cycle 25A)
- CSH1 (chorionic somatomammotropin hormone 1)
- ITIH4 (inter-alpha-trypsin inhibitor heavy chain 4)
- HSPA9 (heat shock protein family A (Hsp70) member 9)
- RIGI (RNA sensor RIG-I)
- HIPK2 (homeodomain interacting protein kinase 2)
- SMOC1 (SPARC related modular calcium binding 1)
- COL7A1 (collagen type VII alpha 1 chain)
- EIF4E (eukaryotic translation initiation factor 4E)
- NLRP12 (NLR family pyrin domain containing 12)
- CRIP1 (cysteine rich protein 1)
- MAVS (mitochondrial antiviral signaling protein)
- LGR4 (leucine rich repeat containing G protein-coupled receptor 4)
- RNASEL (ribonuclease L)
- RSPO1 (R-spondin 1)
- TLR7 (toll like receptor 7)
- BCL10 (BCL10 immune signaling adaptor)
- EIF4G2 (eukaryotic translation initiation factor 4 gamma 2)
- PPP2CA (protein phosphatase 2 catalytic subunit alpha)
- IL27 (interleukin 27)
- TBK1 (TANK binding kinase 1)
- TRIM27 (tripartite motif containing 27)
- ERCC8 (ERCC excision repair 8, CSA ubiquitin ligase complex subunit)
- MYOM2 (myomesin 2)
- STAT1 (signal transducer and activator of transcription 1)
- TFRC (transferrin receptor)
- IRF1 (interferon regulatory factor 1)
- IFNAR2 (interferon alpha and beta receptor subunit 2)
- CCR5 (C-C motif chemokine receptor 5)
- IFNA13 (interferon alpha 13)
- ISG20 (interferon stimulated exonuclease gene 20)
- IFNL1 (interferon lambda 1)

Link: https://www.disgenet.org/browser/0/1/0/C0266999
